Organism: Arabidopsis thaliana
Source: Gene Ontology annotations
Aspect: biological process
Evidence codes: IDA direct assay; IEA electronic annotation; ISS sequence or structural similarity

Genes annotated directly (5):
- AMSH1 (associated molecule with the SH3 domain of STAM 1): involved in, IEA; ISS
- AMSH2 (associated molecule with the SH3 domain of STAM 2): involved in, IEA; ISS
- AMSH3 (associated molecule with the SH3 domain of STAM 3): acts upstream of or within, IDA PMID:20543027 | involved in, IDA PMID:20543027; IEA
- BRCC36A (Mov34/MPN/PAD-1 family protein): involved in, IEA
- BRCC36B (Mov34/MPN/PAD-1 family protein): involved in, IEA

GO term: protein K63-linked deubiquitination
A protein deubiquitination process in which a K63-linked ubiquitin chain, i.e. a polymer of ubiquitin formed by linkages between lysine residues at position 63 of the ubiquitin monomers, is removed from a protein.
Identifier: GO:0070536
Parent terms: is a protein deubiquitination
